proton channel activity
Canis lupus familiaris, Gene Ontology annotations

Enables the facilitated diffusion of a hydrogen ion (by an energy-independent process) involving passage through a transmembrane aqueous pore or channel without evidence for a carrier-mediated mechanism.

Identifier: GO:0015252
Synonyms: hydrogen ion channel activity
Parent terms: is a monoatomic cation channel activity; is a proton transmembrane transporter activity
Child terms with annotated genes: voltage-gated proton channel activity (1); proton-transporting ATP synthase activity, rotational mechanism (53)
Aspect: molecular function
Evidence codes: IBA biological aspect of ancestor; IEA electronic annotation; ISS sequence or structural similarity

Genes annotated directly (7):
- ASIC5 (acid sensing ion channel subunit family member 5): enables, IEA
- OTOP3 (otopetrin 3): enables, IEA; IBA
- TMEM175 (transmembrane protein 175): enables, IEA
- ATP6 (ATP synthase F0 subunit 6): enables, ISS
- SLC4A11 (solute carrier family 4 member 11): enables, IEA
- OTOP1 (otopetrin 1): enables, IEA; IBA
- OTOP2 (otopetrin 2): enables, IEA; IBA

Further genes annotated to more specific terms (53):
ATP5F1C A0A8I3RUV0 LOC102151342 A0A8I3PFP3 A0A8I3S1H3 A0A8I3PUD1 HVCN1 ATP5ME ATP5PO E2RHH8 A0A8I3NUP2 A0A8I3RYY3 LOC119867101 LOC100855425 A0A8I3N496 A0A8I3N5P6 A0A8I3NMI0 A0A8I3N318 A0A8I3P208 A0A8I3MKT0 ATP5F1E ATP5F1A A0A8I3RXW2 LOC102151856 LOC119872230
A0A8I3RTP7 LOC102154486 A0A8I3QA49 ATP5MG A0A8I3RZX0 A0A8I3NYX1 ATP5F1B A0A8I3RZC5 A0A8I3Q3T4 LOC608048 A0A8I3NZZ6 A0A8I3S4V2 A0A8I3PYV1 A0A8I3PXG0 A0A8I3N0R2 ATP8 A0A8I3PC93 LOC482600 A0A8I3MB71 LOC100683222 ATP5F1D A0A8I3NTN5 A0A8I3P7K9 LOC119866701 A0A8I3Q3V2
A0A8I3MA15 A0A8I3PM93 A0A8I3Q3L5
